# RNA endonuclease activity

Organism: Bos taurus
Source: Gene Ontology annotations
Aspect: molecular function
Evidence codes: IBA biological aspect of ancestor; IEA electronic annotation; ISS sequence or structural similarity

Catalysis of the cleavage of ester linkages within ribonucleic acid by creating internal breaks.

Genes annotated directly (12):
- AGO2 (argonaute RISC catalytic component 2): enables, IEA; IBA
- AGO3 (argonaute RISC catalytic component 3): enables, IBA; IEA; ISS
- ANKZF1 (ankyrin repeat and zinc finger peptidyl tRNA hydrolase 1): enables, ISS
- CPSF3 (cleavage and polyadenylation specific factor 3): enables, IEA; ISS; IBA
- ENDOU (endonuclease, poly(U) specific): enables, IEA; IBA; ISS
- ERN2 (endoplasmic reticulum to nucleus signaling 2): enables, IEA; IBA
- INTS11 (integrator complex subunit 11): enables, IEA; ISS; IBA
- LACTB2 (lactamase beta 2): enables, ISS; IBA
- MBLAC1 (metallo-beta-lactamase domain containing 1): enables, ISS
- NOB1 (NIN1 (RPN12) binding protein 1 homolog): enables, IEA; IBA
- RNASEK (ribonuclease K): enables, IEA; ISS
- ZC3H12A (zinc finger CCCH-type containing 12A): enables, ISS; IBA; IEA

Genes annotated directly: enables, IEA (5):
- FASTKD5 (FAST kinase domains 5)
- CNPY4 (canopy FGF signaling regulator 4)
- PIWIL2 (piwi like RNA-mediated gene silencing 2)
- ERN1 (endoplasmic reticulum to nucleus signaling 1)
- DROSHA (drosha ribonuclease III)

Genes annotated directly: enables, IBA (6):
ENDOG, EXOG, PIWIL3, RCL1, ZC3H12B, ZC3H12D

Genes annotated directly: enables, IBA; IEA (4):
- PIWIL1 (piwi like RNA-mediated gene silencing 1)
- SLFN14 (schlafen family member 14)
- SND1 (staphylococcal nuclease and tudor domain containing 1)
- TSNAX (translin associated factor X)

Further genes annotated to more specific terms (34):
Bos taurus (cattle) Nuclear RNase P (ENSBTAG00000044337.3), Bos taurus (cattle) Nuclear RNase P (ENSBTAG00000044427.2), Bos taurus (cattle) Nuclear RNase P (ENSBTAG00000044600.2), Bos taurus (cattle) Nuclear RNase P (ENSBTAG00000045394.3, ENSBTAG00000048405.2), Bos taurus (cattle) Nuclear RNase P (ENSBTAG00000063290.1), DBR1, DICER1, ELAC1, ELAC2, ENDOV, FEN1, LOC280930, LOC282340, MRPL44, NUDT12, NUDT16, NYNRIN, PLD6, POP1, POP4, POP5, PPARG, PRORP, RIDA, RMRP,
RNASEH1, RNASEH2A, RNASET2, RPP21, RPP25, RPP30, RPP38, RPP40, TSEN34

Identifier: GO:0004521
Synonyms: endoribonuclease activity
Parent terms: is a endonuclease activity; is a RNA nuclease activity
Child terms with annotated genes: ribonuclease MRP activity (2); tRNA-intron lyase activity (2); ribonuclease A activity (2); RNA endonuclease activity producing 5'-phosphomonoesters, hydrolytic mechanism (30); RNA endonuclease activity producing 3'-phosphomonoesters, hydrolytic mechanism (1); ribonuclease T2 activity (1)
